Megalencephalic leukoencephalopathy with subcortical cysts
Homo sapiens, Enrichr library Rare Diseases AutoRIF ARCHS4 Predictions

Set type: genes associated with a disease
Resource: https://amp.pharm.mssm.edu/geneshot/

Genes (200):
ABAT ABCA2 ABR ACAP3 ADCYAP1R1 ADGRB1 ADGRB2 ADORA1 AHCYL1 AIFM3 AK5 APLP1 APP AQP1 AQP4 ARF3 ARHGEF4 ARNT2 ASPNAT ATN1 ATP1A2 ATP1B2 ATP9A B3GAT1 BAALC
BCAN BCL2L2 BRSK1 C1QL1 CADM3 CADM4 CALM1 CAMK2A CARNS1 CD81 CDC42BPB CDC42EP4 CDK18 CERCAM CERS1 CHADL CHN1 CLIP2 CLU CMTM4 CNP COBL CORO2B CPLX1 CPLX2
CRACDL CRYAB CSPG5 CSRP1 CTNND2 DAAM2 DAB2IP DBNDD2 DDR1 DLG4 DNAJB2 DNM1 DTNA EFHD1 EPB41L1 EPN2 ERMN ETNPPL FA2H FAIM2 FAM168A FAM181B FBXO2 FGF1 FMNL2
GABBR1 GAS2L1 GAS7 GDF1 GDI1 GFAP GLUD1 GNAO1 GPM6B GPR37 GPR37L1 GPRC5B HAPLN2 HCN2 HIPK2 HTRA1 IDS IGSF8 IL17D ITM2C ITPK1 KCNA2 KCNJ10 KCNJ9 KIF1A
KIF5A KNDC1 LGI3 LMTK1 LRIG1 LRP4 LYNX1 MAG MAOB MAP1A MAP4 MAP6D1 MAPK4 MAPK8IP1 MAPRE3 MBP MINK1 MLC1 MOBP MOG MT3 MTSS2 MTURN MYRF NACC2
NCDN NCS1 NDRG2 NFIX NPTN NRXN2 OLFM2 OLIG1 OLIG2 OPALIN PACSIN1 PAQR6 PCDHGC3 PCDHGC5 PDZD4 PHYHIP PLEKHB1 PLEKHH1 PLP1 PLXNB3 PMP2 PPP2R2C PRKAR1B PRNP PRR18
PSD2 PTGDS QDPR QKI RAB5B RALGDS RAP1GAP RAPGEF4 RAPGEF5 RP5-1187M17.10 S100B SCARA3 SCD5 SEPTIN4 SEPTIN8 SIRPA SLC1A2 SLC1A3 SLC22A17 SLC25A18 SLC25A23 SLC4A4 SLC6A1 SNAP25 SNCB
SORT1 SOX8 SPARCL1 SPRYD3 SPTAN1 SPTBN4 STX1B SYN1 SYT11 TEF THRA TJP2 TMEM144 TMEM235 TMT1A TOLLIP TOM1L2 TP53INP2 TPPP TRIM9 TSC22D4 TTYH2 TUBB4A WBP2 ZCCHC24
